# C syndrome

Organism: Homo sapiens
Source: Enrichr library Rare Diseases GeneRIF Gene Lists
Set type: genes associated with a disease
Resource: https://www.ncbi.nlm.nih.gov/gene/about-generif

Genes (171):
EPG5, CASP1, UGT1A1, SMARCA4, INPP5E, ERCC6, TNFRSF11B, LCN2, KCNC1, VEGFA, RARRES2, MLH1, KISS1, WDR35, STIM1, ATRX, RCAN1, WHRN, NOG, SERPINA4, NPHS1, PPARG, AKT2, MTOR, SAMHD1,
SCN1A, IRF6, FBN1, AKT1, MYO7A, ADAR, NLRP3, LRP5, CYCS, WNT7A, KCNQ1, CHRNE, FSHR, TMC1, CDK13, BRCA1, CALCA, HLA-A, TGFBR2, COL4A5, CDKN2A, LMNA, NEB, IL1B, TNF,
CISD2, GABRB3, ADIPOQ, PIK3CA, MC4R, TRPS1, FMR1, TTN, WDR45, PDGFRB, AR, SLC12A3, OFD1, DICER1, AIRE, LPA, PAX3, NSD1, USH2A, PLA2G7, USH1C, HLA-B, GRHL3, IL17A, SLC25A24,
LDLR, MKKS, CNNM4, NHS, EED, EZH2, HPRT1, CST3, WRN, ARL13B, WAS, NPHS2, WFS1, WASF3, MEN1, NFE2L2, HP, NIPBL, IL10, KCNH2, TNNI3, ETV6, FOXA2, TRPA1, MIR146A,
RAPSN, PTCH1, ANOS1, MYC, CETP, EVC, FLNB, CACNA1C, HDAC8, COL3A1, CRP, RPGR, MECP2, TCF4, SMC1A, FTO, ADGRV1, SCN5A, RET, IFT122, PMS2, MMP9, HLA-C, FANCD2, FGFR2,
SLC26A4, FGFR1, LEP, MERTK, TSC2, STK11, COL27A1, WT1, BDNF, PIK3R1, SMOC1, SERPINA12, ANGPTL8, IL18, PCSK9, AAAS, VDR, SURF1, MDM2, PTEN, COL4A3, FH, FLCN, CDC73, POLE,
GTF2I, SGPL1, HRAS, BBS10, GUCY2C, ABL1, COL2A1, PHOX2B, AVP, COL4A4, NBN, SOX10, IL6, LAMA5, DLX3, BRCA2, TP53, AHI1, FOXL2, AMH, AHSG
